autosomal dominant polycystic kidney disease
Rattus norvegicus, Alliance of Genome Resources disease annotations

A polycystic kidney disease characterized by the presence of multiple cysts located in the kidney resulting from ciliopathy that disrupts the function of primary cilium, inherited in an autosomal dominant fashion.

Identifier: DOID:898
Synonyms: ADPKD; adult polycystic kidney disease; congenital biliary ectasias
Parent terms: is a autosomal dominant disease; is a polycystic kidney disease
Child terms with annotated genes: polycystic kidney disease 8 (1); polycystic kidney disease 6 (1); polycystic kidney disease 7 (1); polycystic kidney disease 1 (2); polycystic kidney disease 2 (3); polycystic kidney disease 3 (1)
Evidence codes: IAGP association of genotype and phenotype; IEA electronic annotation; IEP expression pattern

Associated genes (39):
- Pkhd1 (PKHD1 ciliary IPT domain containing fibrocystin/polyductin): implicated, IAGP PMID:11135065
- Ift88 (intraflagellar transport 88): implicated via orthology, IEA based on osm-5 (Cel)
- Myc (MYC proto-oncogene, bHLH transcription factor): implicated via orthology, IEA based on Myc (Mmu)
- Pkd1l3 (polycystin 1 like 3, transient receptor potential channel interacting): implicated via orthology, IEA based on lov-1 (Cel)
- Mmp9 (matrix metallopeptidase 9): marker via orthology, IEA based on MMP9 (Hsa)
- Cfb (complement factor B): marker via orthology, IEA based on CFB (Hsa)
- Mtor (mechanistic target of rapamycin kinase): implicated via orthology, IEA based on MTOR (Hsa)
- Pkd2l2 (polycystin 2 like 2, transient receptor potential cation channel): implicated via orthology, IEA based on Pkd2 (Dme), pkd-2 (Cel)
- Serping1 (serpin family G member 1): marker via orthology, IEA based on SERPING1 (Hsa)
- Lrp2 (LDL receptor related protein 2): marker, IEP PMID:11841627
- Flnc (filamin C): implicated via orthology, IEA based on flncb (Dre)
- Angpt2 (angiopoietin 2): marker, IEP PMID:16628643
- Itga8 (integrin subunit alpha 8): marker via orthology, IEA based on ITGA8 (Hsa)
- Lrp5 (LDL receptor related protein 5): implicated, IAGP PMID:25920554 | implicated via orthology, IEA based on LRP5 (Hsa)
- Cdkn1a (cyclin-dependent kinase inhibitor 1A): marker via orthology, IEA based on CDKN1A (Hsa) | marker, IEP PMID:17714589
- Fos (Fos proto-oncogene, AP-1 transcription factor subunit): marker via orthology, IEA based on FOS (Hsa)
- Slc34a1 (solute carrier family 34 member 1): marker, IEP PMID:11004225
- Spp1 (secreted phosphoprotein 1): marker, IEP PMID:20926632
- Rps6kb1 (ribosomal protein S6 kinase B1): marker, IEP PMID:16221708
- Pkd1 (polycystin 1, transient receptor potential channel interacting): implicated via orthology, IEA based on PKD1 (Hsa), pkd1a (Dre)
- Pkd2 (polycystin 2, transient receptor potential cation channel): implicated via orthology, IEA based on PKD2 (Hsa); IEA based on PKD2 (Hsa), Pkd2 (Dme), Pkd2 (Mmu), pkd-2 (Cel), pkd2 (Dre)
- Lats1 (large tumor suppressor kinase 1): implicated via orthology, IEA based on lats1 (Dre)
- Gfer (growth factor, augmenter of liver regeneration): implicated via orthology, IEA based on ERV1 (Sce)
- Gpbar1 (G protein-coupled bile acid receptor 1): marker via orthology, IEA based on GPBAR1 (Hsa)
- C9 (complement C9): marker via orthology, IEA based on C9 (Hsa)
- Mmp1 (matrix metallopeptidase 1): marker via orthology, IEA based on MMP1 (Hsa)
- Nphp3 (nephrocystin 3): implicated via orthology, IEA based on Nphp3 (Mmu)
- Pitx2 (paired-like homeodomain 2): marker, IEP PMID:20926632
- Dnaaf1 (dynein, axonemal, assembly factor 1): implicated via orthology, IEA based on dnaaf1 (Dre)
- Edn1 (endothelin 1): marker via orthology, IEA based on EDN1 (Hsa)
- Stat6 (signal transducer and activator of transcription 6): marker via orthology, IEA based on STAT6 (Hsa)
- Il1rn (interleukin 1 receptor antagonist): marker via orthology, IEA based on IL1RN (Hsa)
- Lcn2 (lipocalin 2): marker via orthology, IEA based on LCN2 (Hsa)
- Ift140 (intraflagellar transport 140): implicated via orthology, IEA based on IFT140 (Hsa)
- Cd14 (CD14 molecule): marker via orthology, IEA based on CD14 (Hsa)
- Pkd2l1 (polycystin 2 like 1, transient receptor potential cation channel): implicated via orthology, IEA based on Pkd2 (Dme), pkd-2 (Cel)
- Mmp1b (matrix metallopeptidase 1b (interstitial collagenase)): marker via orthology, IEA based on MMP1 (Hsa)
- Kif28 (kinesin family member 28): implicated via orthology, IEA based on klp-6 (Cel)
- Bicc1 (BicC family RNA binding protein 1): implicated via orthology, IEA based on Bicc1 (Mmu)

Shown not to apply (1):
- Pkhd1 : not implicated, IAGP PMID:22669842

Further genes annotated to more specific terms (4):
Alg5, Dnajb11, Ganab, Nek8
